Gene set: Sec7 domain, alpha orthogonal bundle
Species: Homo sapiens
Database: Harmonizome dataset InterPro Predicted Protein Domain Annotations
Link: https://www.ebi.ac.uk/interpro/entry/IPR023394
Set type: protein domain
Association: protein-protein domain associations by sequence similarity to domain signatures
Measurement: association by computational motif search

Genes (15):
ARFGEF1, ARFGEF2, CYTH1, CYTH2, CYTH3, CYTH4, FBXO8, GBF1, IQSEC1, IQSEC2, IQSEC3, PSD, PSD2, PSD3, PSD4
